microRNA set: establishment of mitotic spindle localization
Species: Homo sapiens
Database: miEAA, miRPathDB GO Biological process mature

microRNAs (1):
hsa-miR-100-5p
